Organism: Xenopus laevis
Source: Gene Ontology annotations
Aspect: molecular function
Evidence codes: IEA electronic annotation

Genes annotated directly (1):
- gnpnat1.L (glucosamine-phosphate N-acetyltransferase 1 L homeolog): enables, IEA

GO term: glucosamine 6-phosphate N-acetyltransferase activity
Catalysis of the reaction: D-glucosamine 6-phosphate + acetyl-CoA = N-acetyl-D-glucosamine 6-phosphate + CoA + H+.
Identifier: GO:0004343
Synonyms: glucosamine-phosphate N-acetyltransferase activity
Parent terms: is a N-acetyltransferase activity
